GO term: identical protein binding (part 2 of 2)
Species: Escherichia coli K-12
Database: Gene Ontology annotations
Description: Binding to an identical protein or proteins.
Identifier: GO:0042802
Synonyms: isoform-specific homophilic binding
Parent terms: is a protein binding
Child terms with annotated genes: protein homodimerization activity (315)
Aspect: molecular function
Evidence codes: IBA biological aspect of ancestor; IDA direct assay; IEA electronic annotation; IMP mutant phenotype; IPI physical interaction

Genes annotated directly, continued:
- ldcC: enables, IDA PMID:9226257; IEA
- ldhA: enables, IDA PMID:25401076
- lepA: enables, IPI with lepA PMID:18362332
- letB: enables, IDA PMID:28388411
- lexA: enables, IPI with lexA PMID:20703307; IPI with lexA PMID:24561554
- lhr: enables, IDA PMID:33744958
- lpd: enables, IPI with lpd PMID:16858726
- lpp: enables, IPI with lpp PMID:16079137; IPI with lpp PMID:16858726
- lptA: enables, IDA PMID:18534617; IDA PMID:22109962
- lptC: enables, IPI with lptC PMID:21169485
- lpxA (acyl-): enables, IDA PMID:8366124
- lpxB: enables, IDA PMID:3049593
- lpxD: enables, IDA PMID:18422345
- lrp: enables, IPI with lrp PMID:21642464
- lsrR: enables, IDA PMID:23589368
- ltaE: enables, IPI with ltaE PMID:24165453
- lysP: enables, IDA PMID:24056175
- maa: enables, IDA PMID:1856235
- macA: enables, IDA PMID:19254725; IPI with macA PMID:19254725; IPI with macA PMID:19805313; IDA PMID:28504659
- macB: enables, IPI with macB PMID:18955484
- maeA (malate dehydrogenase (oxaloacetate-decarboxylating)): enables, IDA PMID:224913
- maeB: enables, IDA PMID:17557829
- malT: enables, IPI with malT PMID:20693326; IPI with malT PMID:24561554; IPI with malT PMID:26635367; IPI with malT PMID:37582800
- mcrB: enables, IDA PMID:11406597; IPI with mcrB PMID:24561554; IPI with mcrB PMID:31296862
- mdtE: enables, IDA PMID:16079137
- mdtF: enables, IDA PMID:16079137
- menE: enables, IDA PMID:8955296
- metC: enables, IDA PMID:3513164
- metK: enables, IPI with metK PMID:16858726; IPI with metK PMID:8611562
- mgsA: enables, IDA PMID:10368300
- mhpA: enables, IDA PMID:31811039
- mhpD: enables, IDA PMID:20053352
- minC: enables, IDA PMID:10869074
- minD: enables, IDA PMID:11591668; IDA PMID:12486056
- minE: enables, IDA PMID:11062554; IPI with minE PMID:21816275; IDA PMID:9791172; IEA
- mlc: enables, IPI with mlc PMID:18319344; IPI with mlc PMID:22178967
- mnmE: enables, IPI with mnmE PMID:19806182
- moaB: enables, IDA PMID:15159566
- moaC (cyclic pyranopterin monophosphate synthase): enables, IDA PMID:10903949
- moeA: enables, IPI with moeA PMID:11525167; IPI with moeA PMID:12372836; IPI with moeA PMID:24561554
- mog: enables, IPI with mog PMID:10636880
- mpl: enables, IPI with mpl PMID:24561554
- mreB: enables, IDA PMID:15612918; IPI with mreB (occurs in cell septum) PMID:22515815; IPI with mreB (occurs in cell septum) PMID:23756461; IPI with mreB (occurs in cell septum) PMID:26263980
- msbA: enables, IPI with msbA PMID:16858726; IPI with msbA PMID:18024585; IPI with msbA PMID:25661651; IEA
- mscL: enables, IPI with mscL PMID:16858726; IPI with mscL PMID:18310324; IPI with mscL PMID:21134371; IPI with mscL PMID:21151884; 1 more
- mscS: enables, IPI with mscS PMID:12446901; IPI with mscS PMID:16079137; IPI with mscS PMID:18755969; IPI with mscS PMID:26551077
- mtn: enables, IPI with mtn PMID:11591349
- mukB: enables, IDA PMID:1464330
- murD: enables, IPI with murD PMID:24561554
- mutL: enables, IPI with mutL PMID:11585365; IPI with mutL PMID:19376855; IPI with mutL PMID:24561554
- mutS: enables, IPI with mutS PMID:11048711; IPI with mutS PMID:11585365; IPI with mutS PMID:21666597; IPI with mutS PMID:33820992
- nadR: enables, IDA PMID:10464228; IPI with nadR PMID:10464228
- nagA: enables, IDA PMID:9143339
- nagB: enables, IDA PMID:8240271; IBA
- nanA: enables, IDA PMID:1646603; IDA PMID:8081752
- narL: enables, IPI with narL PMID:12352954; IPI with narL PMID:26635367
- nfsB: enables, IPI with nfsB PMID:16858726; IPI with nfsB PMID:24561554
- nikR: enables, IDA PMID:12970756
- nlpE: enables, IPI with nlpE PMID:17698001
- norR: enables, IDA PMID:19955233
- norV: enables, IPI with norV PMID:18786405; IDA PMID:9660187
- nrdA: enables, IPI with nrdA PMID:17726094; IPI with nrdA PMID:22160671
- nrdB: enables, IPI with nrdB PMID:16858726; IPI with nrdB PMID:17726094; IPI with nrdB PMID:19834901; IPI with nrdB PMID:22160671
- ompA: enables, IPI with ompA PMID:16079137; IPI with ompA PMID:24746938
- ompC: enables, IDA PMID:16949612
- ompF (outer membrane porin F): enables, IDA PMID:15465872; IPI with ompF PMID:16079137; IPI with ompF PMID:18334212; IPI with ompF PMID:21098297; 3 more
- oxc: enables, IPI with oxc PMID:20553497; IPI with oxc PMID:24561554; IEA
- paaF: enables, IDA PMID:22961985
- paaG (putative ring 1,2-epoxyphenylacetyl-CoA isomerase (oxepin-CoA forming)): enables, IDA PMID:22961985
- paaZ: enables, IDA PMID:31511507
- panB: enables, IDA PMID:6463
- panC: enables, IPI with panC PMID:16858726; IPI with panC PMID:20059543; IPI with panC PMID:24627523
- patD: enables, IDA PMID:16023116
- patZ: enables, IDA PMID:26251518
- pdeK: enables, IPI with pdeK PMID:32534064
- pdxA: enables, IPI with pdxA PMID:24561554; IPI with pdxA PMID:24627523
- pdxJ: enables, IDA PMID:10944349
- pepB: enables, IDA PMID:20350528
- pepN: enables, IPI with pepN (occurs in cytoplasm) PMID:24561554
- pepP: enables, IPI with pepP PMID:2851590
- perR: enables, IPI with perR PMID:22841565; IPI with perR PMID:24561554
- pfkA: enables, IDA PMID:11946283
- pfkB: enables, IPI with pfkB PMID:21627967
- pgi: enables, IPI with pgi PMID:16858726; IPI with pgi PMID:24561554
- pheT: enables, IPI with pheT PMID:16858726; IPI with pheT PMID:24561554
- phnH: enables, IPI with phnH PMID:17993513; IPI with phnH PMID:21705661
- phoB (DNA-binding transcriptional dual regulator PhoB): enables, IPI with phoB PMID:16154092; IPI with phoB PMID:18631241; IPI with phoB PMID:24561554
- phoP: enables, IPI with phoP PMID:17545283; IPI with phoP PMID:18631241; IPI with phoP PMID:24561554
- phoQ: enables, IPI with phoQ PMID:20404199; IPI with phoQ PMID:25087511
- PII-1: enables, IPI with glnB PMID:15150219; IPI with glnB PMID:24561554; IPI with glnB PMID:7866749; IPI with glnB PMID:8293810
- PII-2: enables, IPI with glnK PMID:15150219; IPI with glnK PMID:24561554
- pnp: enables, IPI with pnp PMID:15236960; IPI with pnp PMID:16858726
- poxB: enables, IPI with poxB PMID:16858726; IPI with poxB PMID:18988747; IDA PMID:6985891
- ppc: enables, IDA PMID:9927652
- ppiD: enables, IPI with ppiD PMID:16079137
- ppnN: enables, IDA PMID:29511080
- ppx: enables, IPI with ppx PMID:16905100; IPI with ppx PMID:24561554
- pqiB: enables, IDA PMID:28388411
- pqiC (intermembrane transport lipoprotein PqiC): enables, IDA PMID:27795327
- priB: enables, IPI with priB PMID:15530361; IPI with priB PMID:17588514
- prlF: enables, IDA PMID:17706670
- proA: enables, IDA PMID:7035170
- proB: enables, IDA PMID:6319365
- proC: enables, IDA PMID:6296787
- prs: enables, IDA PMID:30646888
- pspA (phage shock protein A): enables, IDA PMID:14688274; IPI with pspA PMID:19804784; IPI with pspA PMID:20595257
- pspF (DNA-binding transcriptional dual regulator PspF): enables, IPI with pspF PMID:19804784; IPI with pspF PMID:26235546
- psuG (pseudouridine-5'-phosphate glycosidase): enables, IDA PMID:23066817
- ptsI: enables, IPI with ptsI PMID:16858726; IPI with ptsI PMID:17053069
- purE: enables, IPI with purE PMID:10574791; IPI with purE PMID:16858726
- purF: enables, IDA PMID:372191; IDA PMID:9514258
- purU: enables, IDA PMID:7868604
- putA: enables, IPI with putA PMID:12009917; IPI with putA PMID:12514740; IPI with putA PMID:1618807
- pykA: enables, IPI with pykA PMID:16858726; IPI with pykA PMID:193572; IPI with pykA PMID:24561554
- pykF: enables, IPI with pykF PMID:16858726; IPI with pykF PMID:387087; IPI with pykF PMID:8591049
- pyrB: enables, IPI with pyrB PMID:11323717; IPI with pyrB PMID:17202260
- pyrG: enables, IDA PMID:20639870; IDA PMID:7779798; IBA
- pyrH: enables, IDA PMID:7711027
- qmcA: enables, IDA PMID:16573693
- queD: enables, IDA PMID:24816091
- rapZ: enables, IDA PMID:23385747
- rarA: enables, IDA PMID:21297161
- ravA: enables, IPI with ravA PMID:16301313; IPI with ravA PMID:21148420
- rbsD: enables, IDA PMID:16731978
- rcsB: enables, IPI with rcsB PMID:20952573; IPI with rcsB PMID:24561554; IPI with rcsB PMID:26635367
- recE: enables, IPI with recE PMID:19446525
- rfbA: enables, IDA PMID:11697907
- rfbB: enables, IDA PMID:4307450
- rffH: enables, IDA PMID:12171937
- rhaA: enables, IDA PMID:10891278
- rhaD: enables, IDA PMID:4975916
- rhmD: enables, IDA PMID:18754693
- rho: enables, IPI with rho PMID:15642265; IPI with rho PMID:16858726; IPI with rho PMID:24561554
- ribB: enables, IPI with ribB PMID:16858726; IPI with ribB PMID:24561554; IPI with ribB PMID:24627523
- ridA: enables, IDA PMID:10595546
- rihA (pyrimidine-specific ribonucleoside hydrolase RihA): enables, IDA PMID:16411753
- rihB: enables, IDA PMID:14993681
- rimK: enables, IDA PMID:21278279
- rne (ribonuclease E): enables, IPI with rne PMID:15236960; IPI with rne PMID:18682225
- rnt: enables, IPI with rnt PMID:17437714; IPI with rnt PMID:24594808
- rpiA: enables, IPI with rpiA PMID:12517338; IPI with rpiA PMID:16858726
- rraA: enables, IDA PMID:14499605
- rseB: enables, IPI with rseB PMID:17496148
- rutC: enables, IDA PMID:23143235
- ruvA: enables, IPI with ruvA PMID:10890893; IPI with ruvA PMID:24561554; IPI with ruvA PMID:7885479; IDA PMID:9493263; 1 more
- secA: enables, IPI with secA PMID:16079137; IPI with secA PMID:18022369; IPI with secA PMID:21037004
- selA: enables, IDA PMID:2007584; IEA
- selD: enables, IPI with selD PMID:22081394
- seqA: enables, IPI with seqA PMID:12379844; IPI with seqA PMID:15933720; IPI with seqA PMID:24561554
- serA: enables, IDA PMID:7719856
- serS: enables, IPI with serS (occurs in cytoplasm) PMID:16858726; IPI with serS (occurs in cytoplasm) PMID:24561554
- skp: enables, IPI with skp PMID:16858726; IPI with skp PMID:19181847; IPI with skp PMID:24077225
- slmA: enables, IPI with slmA PMID:21113127
- slp: enables, IPI with slp PMID:16079137; IPI with slp PMID:24561554
- speA: enables, IDA PMID:4571773
- speB: enables, IDA PMID:33857156
- speG: enables, IPI with speG PMID:8077207
- srlD: enables, IPI with srlD PMID:6384188
- ssb: enables, IDA PMID:1090613; IPI with ssb PMID:23036643; IDA PMID:4566449; IPI with ssb PMID:9192620
- ssuD (FMNH2-dependent alkanesulfonate monooxygenase): enables, IDA PMID:10480865
- sthA: enables, IDA PMID:9922271
- sucA: enables, IPI with sucA PMID:16858726; IPI with sucA PMID:24561554
- symE: enables, IDA PMID:34964191
- tar: enables, IPI with tar PMID:18931127
- tatA: enables, IDA PMID:11591389; IDA PMID:16027357
- tatB: enables, IPI with tatB PMID:20169075; IPI with tatB PMID:21237157; IDA PMID:26068441
- tatC: enables, IDA PMID:21709427; IDA PMID:26068441
- tauD: enables, IPI with tauD PMID:22221834
- tdcF: enables, IDA PMID:17506874
- tdk: enables, IDA PMID:2041474
- tehA: enables, IPI with tehA PMID:20981093; IEA
- tesA: enables, IDA PMID:4554913
- tesB (acyl-CoA thioesterase II): enables, IDA PMID:1645722
- thiM: enables, IDA PMID:26634770
- thrA: enables, IDA PMID:204643
- tig: enables, IPI with tig (occurs in cytoplasm) PMID:16858726
- tilS: enables, IPI with tilS PMID:24561554; IPI with tilS PMID:24627523
- tnaA: enables, IPI with tnaA PMID:16858726; IPI with tnaA PMID:24561554; IDA PMID:4551942
- tolC: enables, IPI with tolC PMID:10879525; IPI with tolC PMID:16079137; IPI with tolC PMID:21245342; IPI with tolC PMID:25218435
- torD: enables, IPI with torD PMID:20064164
- torI: enables, IDA PMID:20494389
- torS: enables, IPI with torS PMID:19748340
- tpiA: enables, IPI with tpiA PMID:16858726; IPI with tpiA PMID:24627523
- trmD: enables, IPI with trmD PMID:22841565; IPI with trmD PMID:24561554
- trpB (tryptophan synthase subunit beta): enables, IPI with trpB PMID:20370823
- tsaB: enables, IDA PMID:15690043; IDA PMID:19376873
- tsaD: enables, IDA PMID:19376873
- tsaE: enables, IDA PMID:19246765
- tsr: enables, IPI with tsr PMID:18931127
- tyrB: enables, IBA
- ubiD: enables, IDA PMID:782527
- ubiJ (ubiquinone biosynthesis accessory factor UbiJ): enables, IDA PMID:30686758
- ubiK: enables, IDA PMID:28559279
- udp: enables, IDA PMID:16751
- uidA: enables, IDA PMID:21051639
- ulaA: enables, IPI with ulaA PMID:25686089
- umuD: enables, IPI with umuD PMID:18216271; IPI with umuD PMID:8614470; IPI with umuD PMID:9406544
- upp: enables, IPI with upp PMID:16858726; IPI with upp PMID:24561554; IPI with upp PMID:3513846
- uspA: enables, IPI with uspA PMID:16858726; IPI with uspA PMID:24561554
- uvrA: enables, IPI with uvrA PMID:2546148
- uvrB: enables, IPI with uvrB PMID:12145219; IPI with uvrB PMID:24561554
- wecA: enables, IDA PMID:10629198
- wecE: enables, IDA PMID:15271350
- wrbA (NAD(P)H:quinone oxidoreductase): enables, IPI with wrbA PMID:16858726
- wzc: enables, IDA PMID:12138098; IEA
- xapA: enables, IDA PMID:7007809
- yagE: enables, IDA PMID:18361457
- ybdG: enables, IPI with ybdG PMID:20616037
- ybgI: enables, IDA PMID:14519207
- ycaC (putative hydrolase YcaC): enables, IDA PMID:9782055
- ycdX (zinc-binding phosphatase YcdX): enables, IDA PMID:12661000
- ychN: enables, IDA PMID:12836674
- ycjR: enables, IDA PMID:32437133
- ydfG: enables, IDA PMID:12535615
- ydgA: enables, IPI with ydgA PMID:16079137; IPI with ydgA PMID:17137328
- ydjI: enables, IDA PMID:31322866
- yeaW: enables, IDA PMID:18286376
- yeiG: enables, IDA PMID:16567800
- yejK: enables, IDA PMID:24043617
- yfaU: enables, IDA PMID:18754683
- yfbR: enables, IDA PMID:15489502
- yfbU (PF03887 family protein YfbU): enables, IDA PMID:24816117
- yfcE: enables, IDA PMID:17586769
- yhbO: enables, IDA PMID:16380269
- yhdE: enables, IDA PMID:24210219
- yicI: enables, IDA PMID:15294295
- yieF: enables, IDA PMID:22558308
- yieK (putative glucosamine-6-phosphate deaminase YieK): enables, IBA
- yihS: enables, IDA PMID:18328504
- yihU: enables, IDA PMID:19372223
- yjfJ: enables, IDA PMID:24361331
- yjiA (P-loop guanosine triphosphatase YjiA): enables, IDA PMID:24449932
- ynaI: enables, IPI with ynaI PMID:26256535
- yqhD: enables, IDA PMID:15327949
- yrdA: enables, IDA PMID:22868757
- zapA: enables, IDA PMID:20497333
- zapB: enables, IDA PMID:18394147
- zapC: enables, IPI with zapC PMID:24561554; IPI with zapC PMID:26619764
- zapD: enables, IPI with zapD PMID:22505682
- zraP: enables, IDA PMID:26438879
- zur: enables, IPI with zur PMID:25369000
- zwf: enables, IPI with zwf PMID:19698713

Genes annotated directly: enables, IEA (6):
kdpD, kdpE, rbn, rnc, trmL, uvrD

Further genes annotated to more specific terms (248):
deaD, eco, rraB, sodA, rutD, thyA, ygeX, cysM, serC, purR, ychF, pepD, gpsA, dsbC, yghU, dacA, sbmA, alaC, pyrE, yfcG, nudE, roxA, rep, mobB, bioB,
dsbG, bioF, msrC, yoeB, rsmH, nudK, pdxH, alr, proP, lysS, nhoA, yfdE, fabA, ygiN, gmd, alaA, moeB, epmA, cspC, coaA, fis, yjfP, ydiE, rnlA, dapF,
hchA, cysG, dadA, hisS, eutD, mpaA, cadC, matP, yfiH, speE, ybdL, rhaM, dxs, kefC, lysA, mdh, wecB, fcl, tyrA, atoS, asnS, ydjH, xylA, uspC, yciF,
nanR, sufS, malP, fdhD, lyxK, yfhM, murC, dacC, psd, yjjX, nfuA, ddlB, metA, uspG, bioA, ispU, tadA, cspE, uraA, glpX, accC, ftsY, ydjA, grxD, rclA,
dcuR, sad, rplL, lysU, ppsA, pyrC, dosC, cmoA, tyrS, dinJ, nanY, rdgB, hemF, mhpC, rlmH, ydhR, astB, bidA, pheA, glsB, hemL, osmC, yddE, menD, manX,
hinT, dhaM, speF, ppk, phoU, chbR, gntK, qorA, glgP, pdxK, glpD, grpE, hldE, fabF, pepQ, glf, ygjH, ribA, truA, metG, rng, bioD, mnmG, xylB, tmk,
rbsK, ydiB, ttcA, dadX, pepT, ariR, adeD, cspD, gabT, ssuE, yiiM, paoD, mqsA, kefF, hipB, pdeL, nadE, moaE, rsmE, ppnP, spy, allC, thrS, nudF, rsmI,
hypB, rhlB, uspD, ahr, fadR, tcdA, nlpI, malZ, gloA, yajL, yjtD, aes, narX, rusA, apt, azoR, mazF, sspB, lipA, trg, idnO, nfsA, dtd, aroD, thiF,
gpmA, pdxY, wecC, yqjG, trmJ, pdeF, fdhE, phnP, barA, dnaJ, yhdH, patA, cfa, nudC, pldA, rlmI, gadX, higA, bdcA, mazE, tktA, zipA, malY, ldcA, cobB,
fadD, gstA, ybdK, fumB, hemW, garD, yhaV, dcyD, pdxB, folD, nanM, yefM, ybiB, ypdF, ivy, birA, sufA, prpC, lysC, dosP, pptA, hyi, fucO
